Organism: Mus musculus
Source: Gene Ontology annotations
Aspect: biological process
Evidence codes: IMP mutant phenotype

Genes annotated directly (1):
- Vps52 (VPS52 GARP complex subunit): acts upstream of or within, IMP PMID:23142660

Further genes annotated to more specific terms (1):
- Foxf1 (forkhead box F1)

GO term: embryonic ectodermal digestive tract development
The process, occurring during the embryonic phase, whose specific outcome is the progression of the ectodermal gut over time, from its formation to the mature structure.
Identifier: GO:0048611
Parent terms: is a embryonic digestive tract development; part of ectodermal digestive tract development
Child terms with annotated genes: embryonic ectodermal digestive tract morphogenesis (1)
